Organism: Homo sapiens
Source: MSigDB 2026.2.Hs, GO biological process

Members (54):
GPR45, IFT140, DYNLL2, DYNLT3, DYNLRB2, IFT56, IFT57, DYNC2I1, TULP3, IFT70A, IFT38, IFT52, PCM1, IFT122, IFT88, IFT20, IFT22, TTC21A, MAK, IFT70B, DYNC2LI1, DYNLRB1, WDR19, IFT172, DAW1,
IFT80, DYNLL1, DYNC2I2, CILK1, FUZ, LCA5L, IFT54, DYNLT1, KIF3B, IFT81, INTU, DYNC2H1, LCA5, WDPCP, SSX2IP, RPGR, DYNLT2B, RABL2B, ARRB1, IFT27, TTC21B, IFT43, IFT74, IFT25, WDR35,
TUB, IFT46, CEP131, GRK2

Set: GOBP_INTRACILIARY_TRANSPORT
intraciliary transport
Exact source: GO:0042073
